Organism: Homo sapiens
Source: ChEA3 tissue library, muscle
Content: genes co-expressed with the factor in samples of this tissue

Co-expressed genes (300):
PDK4, TXNIP, RORA, GLUL, KDM7A, FOXO3, CHMP1B, LONRF3, ACACB, IL6R, ZFAND5, FKBP5, SLC22A5, IP6K3, TP63, HDAC4, AFF1, ZBTB16, KLF9, SIK2, PPM1L, PCNT, PDE4D, ATOSA, PIK3R1,
ABCA5, FBXO32, EYA4, RLIMP1, OSBPL6, PDE7A, SLC7A6, PALMD, RC3H1, DDI2, SYNE2, USP54, KIAA1217, CYP4B1, ZBTB43, EGLN1, ABCC5, CEP68, N4BP2L1, TBC1D8, ZCCHC2, FOXN3, SLC16A10, SSH2, KMT2C,
SMG1, PSME4, PPARGC1A, RALGAPA2, HSPBAP1, CFAP61, PFKFB3, EXOC8, SLC19A2, TMEM170B, CLIP1, ARMC8, HECTD1, ZZEF1, SOX6, USP6, MBNL1, RAB21, SMYD4, GTF2IRD1, MOB3B, MTMR10, SNRPGP4, USP31, CPEB4,
PHF20, NFIA, ZBTB20, VPS13D, SVIL, KIF1B, MPV17L, DMD, STAG3, ASH1L, RREB1, GHR, TMEM140, ADPRHL1, GIMAP5, RP11-392A14.9, ATP6V0A1, CYREN, SYNPO2, LRRK2, ZNF438, UBR3, UBN2, MAP2K6, USP25,
FOXJ3, DENND4A, PYGO1, SESN1, LPIN1, FBXO34, MED28, ARID1B, PPFIBP2, TUT4, RP11-213G2.3, CNOT4, PPM1A, BEST3, LOC100421166, SPARCL1, AKAP13, ZXDC, SORBS1, SLC7A2, TMCC3, DAPK2, ETS2, ARIH1, MLIP,
MKNK2, BMPR1AP1, CEBPA, AC013461.1, DYRK1A, SLC49A4, ARHGAP10, THRB, PM20D2, GCFC2, SAR1B, AMPD3, F8, NHLRC2, NODAL, INSR, LARP4B, ESR2, SMAD4, PRODH, RPL18AP2, LIFR, HOOK3, EZH1, SMG1P5,
BICRAL, CMYA5, KAT6A, ZC3H6, MSL2, MTUS1, SOS2, SLC10A6, INO80D, KPNA1, CLMN, PDE4DIP, ATP1A2, GS1-115G20.2, ANO2, ECPAS, LNPEP, MARK3, ATXN1, SNX27, ZBTB44, KCNQ5, FBXO42, SMG1P1, ZNF33A,
PIK3CB, STON2, RMND5A, RP11-274B21.1, GIGYF2, RP11-315D13.1, FGD4, CLTCL1, KANSL1, SPPL2A, ATXN7, PDLIM3, CH17-472G23.4, ACSL1, EGF, TPO, MYPN, BCL6, ARPP21, CTD-2146O16.1, FHIP1A, MTR, ELF2, CFLAR, HIVEP2,
KPNA4, CACUL1, AMOTL1, RALGAPA1, KLF15, HECTD4, ATG2B, ELK4, MYF6, MARCHF6, SMG1P4, HIPK1, CNST, ACOX1, RIF1, NEB, NPIPB4, PNRC1, MYO7A, ETF1P2, LRRC37A2, RBFOX1, MED13L, ACKR1, ABCA10,
WDR7, USP13, UBE3A, STEAP4, HECA, NCOR1, ECHDC3, BRD10, MLYCD, GPHN, MFSD1P1, CARINH, ARL17B, RP11-16E23.4, MARF1, PRDM2, PIAS2, USP24, PHC3, LPL, SP4, REV1, MDM4, CLCN4, CERT1,
ANGPT2, CASTOR3P, FAM174B, PEX5L, SFMBT1, CLIP4, ANKHD1, RNF19A, RP11-188C12.2, CPEB3, NAA16, DIAPH2, NME9, MAP3K2, CYP4Z1, SMARCA2, PARD3, CYP4Z2P, OSBPL11, CAPN7, CLASP2, EIF4E2P1, NAA25, ZNF782, PCM1,
PRKAA2, C9orf72, ADCY2, WHAMM, PCDHGB8P, USP47, SIX4, ROCK2, HELZ, DDX10P1, ARHGAP26, FAM193A, CEP350, KLHL8, UBR2, TDRD3, PREX2, ZNF577, PDE11A, RP11-426K3.1, GPATCH8, KIAA0232, SLC25A18, DPEP2, SMG1P3

Transcription factor: FOXO1 (forkhead box O1)
